Organism: Homo sapiens
Source: ChEA3 tissue library, osteoblast
Content: genes co-expressed with the factor in samples of this tissue

Co-expressed genes (300):
PUS3, MTX2, TSPAN12, PEX7, CTD-2021K4.1, HNRNPA1L2, KRCC1, RBM18, MED7, TMEM167A, UQCC6, ZUP1, C18ORF21, C2orf76, AIMP1, SMIM15, ZNF569, HSD3B1, DLD, METTL18, MTCP1, NDUFAF4, RP11-366M4.11, FGFR1OP2, ACTR6,
TRMT10A, C1orf52, KLHL2, CDC37L1, SMIM13, THAP2, UPRT, MRPL19, BTF3L4P2, ZNF271P, MSL3B, LIG4, RNFT1, OTUD6B, RALYL, RP11-210N13.1, TRIM61, NOX1, SUCLA2, RP11-727F15.14, PHOSPHO2, MARCHF5, CTD-2583A14.11, C10orf88, RWDD3,
CCDC174, TIGD4, KRT10-AS1, THAP9, TVP23B, MEP1B, RBAK-RBAKDN, RIOK2, SFT2D1, NANOS3, AC009506.2, SNX4, AFP, PLAA, AP5M1, CDNF, BAAT, SYCE3, AASDHPPT, BBS7, OSTC, AP003419.11, HIGD1B, DCAF13, MISO1,
AP000580.1, DNAJB9, PBDC1, PAX6, CENPBD1P, SPAG1, TUBB8P11, EBAG9, XXYAC-YRM2136_A.2, VCPKMT, CD58, CCDC126, DUS4L, TMEM128, ZNF670, PIGH, AC125634.1, ABC7-42391500H16.4, KRTAP21-2, FTH1P19, NDUFAF1, ZNF256, UNC50, SMCO4, RP1-190J20.2,
C7orf33, ARL9, ST20, SAMD7, SATL1, RPL41P2, HSD3BP5, GLRX2, RP11-108M9.5, UBE2D1, PRAMEF1, LL22NC03-80A10.6, RP3-426I6.2, NKRF, RP11-420K14.6, LHFPL3, OTOL1, RP3-336K20__B.2, NEXMIF, ZNF420, SBDSP1, ATPSCKMT, MEIG1, RPL12P16, PMS2P1,
RP11-508N22.6, EAF2, SCOC, SUMO2P17, RP11-432M8.9, SBDS, CHORDC1, TRAPPC6B, RAB28, SH3BGRL, AMMECR1L, GSKIP, LMX1A, OXSM, RP11-391J13.1, RPSAP67, RP11-229C3.4, DNAJB5P1, ANKRD49, PYY2, MBIP, GTF2B, OSBPL11, CTD-2014B16.1, SHLD3,
C1orf185, RPA2P2, AC006326.3, AKR1C7P, RP11-549A6.1, RPL31P61, RP11-603J24.7, OR2W5, RP11-210H10__A.1, PEX3, PDE6C, RP11-263C16.2, FAM24A, RPL7P1, RP11-218F4.2, KB-1269D1.8, RP11-592N21.1, RBMY1J, IGLV2-5, PRR23A, CDK8, PET117, BCRP6, DUXAP3, RP11-507F16.1,
TRAPPC2P7, TRBV7-7, AC138623.1, CTB-49A3.1, FLT1P1, KRT18P43, MED13P1, MTND1P17, OR4A21P, RHAG, RP11-104D21.2, RP11-12N13.2, RP11-191L9.5, RP11-368M16.8, RP11-424I3.1, RP11-488I4.2, RPL12P5, AC009892.2, AC079907.1, AF228730.5, DHFRP2, RBMY1F, RP11-10F11.3, RP11-393B14.2, RP11-399L7.3,
RP11-463J7.3, RP11-812E19.13, RPSAP65, ELOCP12, ELOCP6, VN1R65P, HMGN2P22, LOC401913, SOX14, AC073476.1, RP11-630H24.3, RPS23P1, GOLGA5P1, PPP2CB, NFXL1, RP11-662I13.1, RP11-515C16.1, UGT2B28, RP11-107P7.6, ZNF965P, RP11-420C9.1, CYP4F44P, OSBPL9P4, TRAJ16, RPS23P6,
TRAJ42, ETF1P3, TASP1, WHR1, CALR3, TMCO1, OR51A8P, CKS1BP7, RP11-496B10.1, MTCYBP29, RP5-1128N12.2, ZNF354A, CDADC1, RP11-62C3.10, AC009541.1, JKAMP, RP11-158I3.1, KRTAP4-4, XXBAC-BPG181M17.5, MTCO3P20, RP5-1107A17.2, CHCHD4P4, OR4A5, RP11-427E4.1, MARK2P5,
RP11-478C6.4, IER3IP1, RNF19BPY, RP11-98P2.1, BCL9P1, KCNE2, IGHV1-3, IGLVIV-66-1, OR6C64P, RP1-101K10.4, RP11-38C17.1, C1orf50, RP11-134L4.2, HMGN2P31, TMPRSS11E, HMX2, GARIN1B, LINGO4, GUCA2B, KRT126P, FRG2IP, OR4C7P, RP11-3K16.1, RP11-639F1.2, RP4-789D17.4,
LGALS7, RP11-580P21.1, GU182352.1, KRTAP9-8, CDRT15L2, RP11-404F10.5, CTD-2037K23.1, AKTIP, UBE2WP1, ZNF830, CTD-2651C21.3, FAM30B, FAM184A, IFT43, ADAM2, FABP5P10, OR10Q2P, RP11-629B11.4, BNIP3P27, MTCO2P31, GPR149, RP11-492M23.2, DHRS4L1, RTN4IP1, NCBP2

Transcription factor: ZNF222 (zinc finger protein 222)
